U-251MG_cell
Homo sapiens, Enrichr library Jensen TISSUES

Set type: genes or proteins expressed in a tissue or cell type
Resource: http://tissues.jensenlab.org/

Genes (9):
AKT1, MMP2, PTEN, LRIG1, LRRC4, MUC5B, SNORD105, MGMT, TP53
